Organism: Homo sapiens
Source: miEAA, NPInter mature

microRNAs (9):
hsa-miR-186-3p, hsa-miR-1226-3p, hsa-miR-494-3p, hsa-miR-488-3p, hsa-miR-381-3p, hsa-miR-652-3p, hsa-miR-125a-3p, hsa-miR-138-2-3p, hsa-miR-300

microRNA set: KARS
